fructose 6-phosphate metabolic process
Xenopus laevis, Gene Ontology annotations

The chemical reactions and pathways involving fructose 6-phosphate, also known as F6P. The D-enantiomer is an important intermediate in glycolysis, gluconeogenesis, and fructose metabolism.

Identifier: GO:0006002
Synonyms: fructose 6-phosphate metabolism
Parent terms: is a organophosphate metabolic process; is a carbohydrate derivative metabolic process
Aspect: biological process
Evidence codes: IEA electronic annotation

Genes annotated directly: acts upstream of or within, IEA (4):
- pfkm.S (phosphofructokinase, muscle S homeolog)
- pfkp.L (phosphofructokinase, platelet L homeolog)
- pfkm.L (phosphofructokinase, muscle L homeolog)
- pfkp.S (phosphofructokinase, platelet S homeolog)
